GO term: regulation of microtubule polymerization or depolymerization
Species: Arabidopsis thaliana
Database: Gene Ontology annotations
Description: Any process that modulates the frequency, rate or extent of microtubule polymerization or depolymerization by the addition or removal of tubulin heterodimers from a microtubule.
Identifier: GO:0031110
Parent terms: is a regulation of microtubule cytoskeleton organization
Regulates: regulates microtubule polymerization or depolymerization
Child terms with annotated genes: negative regulation of microtubule polymerization or depolymerization (3); positive regulation of microtubule polymerization or depolymerization (5); regulation of microtubule polymerization (6); regulation of microtubule depolymerization (3)
Aspect: biological process
Evidence codes: IBA biological aspect of ancestor; IEA electronic annotation; IMP mutant phenotype

Genes annotated directly (3):
- AT3G01450 (ARM repeat superfamily protein): involved in, IEA
- CLASP (CLIP-associated protein): involved in, IEA
- MRH2 (Armadillo/beta-catenin repeat family protein / kinesin motor family protein): acts upstream of or within, IMP PMID:17971038

Genes annotated directly: involved in, IBA (4):
- AT3G60660 (spindle/kinetochore-associated-like protein)
- EB1B (end binding protein 1B)
- EB1a (microtubule end binding protein EB1A)
- EB1C (end binding protein 1C)

Further genes annotated to more specific terms (7):
- PCAP1 (plasma-membrane associated cation-binding protein 1)
- TCTP (translationally controlled tumor protein)
- MAP18 (microtubule-associated protein 18)
- AT5G17410 (Spc97 / Spc98 family of spindle pole body (SBP) component)
- NEDD1 (Transducin/WD40 repeat-like superfamily protein)
- MAP65-1 (microtubule-associated proteins 65-1)
- SPC98 (spindle pole body component 98)
